# Shukla-Vernon syndrome

Organism: Danio rerio
Source: Alliance of Genome Resources disease annotations
Evidence codes: IEA electronic annotation

A syndrome characterized by global developmental delay, variably impaired intellectual development, variable dysmorphic features, and behavioral abnormalities, including autism spectrum disorder and ADHD that has material basis in hemizygous mutation in the BCORL1 gene on chromosome Xq26.1.

Associated genes (1):
- bcorl1 (BCL6 corepressor like 1): implicated via orthology, IEA based on BCORL1 (Hsa)

Identifier: DOID:0111841
Synonyms: BCORL1-RELATED CONDITION; SHUVER
Parent terms: is a X-linked recessive disease; is a syndrome; is a Neurodevelopmental Disorders
